Phenotype: Abnormal response to gonadotropin-releasing hormone stimulation test
Species: Homo sapiens
Database: Human Phenotype Ontology gene annotations
Description: An abnormal response to the gonadotropin-releasing hormone (GnRH) stimulation test. This test typically involves intravenous administration of GnRH followed by repeated blood sampling at various time points to measure the levels of luteinizing hormone (LH) and follicle-stimulating hormone (FSH).
Identifier: HP:0031279
Synonyms: Abnormal response to GnRH stimulation test
Parent terms: is a Abnormal response to endocrine stimulation test
Child terms with annotated genes: Reduced response to gonadotropin-releasing hormone stimulation test (3)

Genes in whose patients this phenotype was looked for and not seen (1):
- OTX2 : syndromic microphthalmia type 5 (OMIM:610125, 0/4)

Further genes annotated to more specific terms (3):
FEZF1, NHLH2, OTX2
